Phenotype: viability: increased (cadmium dichloride)
Species: Saccharomyces cerevisiae S288C
Database: Saccharomyces Genome Database phenotype annotations
Parent terms: is a viability: increased

Genes whose perturbation gives this phenotype (2):
- POR1 (porin POR1): null, classical genetics, clonogenic survival, the ratio of the number of CFUs after CdCl2 treatment in null cells vs parental PMID:22918244
- RIM13 (Rim13p): null, classical genetics, clonogenic survival, the ratio of the number of CFUs after CdCl2 treatment in null cells vs parental PMID:22918244
